# hemoglobin metabolic process (GO:0020027)

Organism: Danio rerio
Source: FishEnrichr library GO Biological Process 2018
Set type: genes annotated to a Gene Ontology biological process

Genes (18):
- slc25a38b (solute carrier family 25 member 38b)
- hpxa (hemopexin a)
- snx3 (sorting nexin 3)
- bdh2 (3-hydroxybutyrate dehydrogenase 2)
- epob (erythropoietin b)
- slc40a1 (solute carrier family 40 member 1)
- rpl11 (ribosomal protein L11)
- tfr1a (transferrin receptor 1a)
- tfr1b (transferrin receptor 1b)
- alas2 (5'-aminolevulinate synthase 2)
- tfa (transferrin-a)
- epoa (erythropoietin a)
- cpox (coproporphyrinogen oxidase)
- hpxb (hemopexin b)
- slc11a2 (solute carrier family 11 member 2)
- slc25a38a (solute carrier family 25 member 38a)
- rps19 (ribosomal protein S19)
- glrx3 (glutaredoxin 3)
